Organism: Homo sapiens
Source: Harmonizome dataset GO Biological Process Annotations 2015
Set type: biological process

Genes (48):
- PLXNA3 (plexin A3)
- SEMA5A (semaphorin 5A)
- TNR (tenascin R)
- OMG (oligodendrocyte myelin glycoprotein)
- WNT3A (Wnt family member 3A)
- PTEN (phosphatase and tensin homolog)
- MT3 (metallothionein 3)
- ARHGAP4 (Rho GTPase activating protein 4)
- SEMA4F (ssemaphorin 4F)
- SLIT2 (slit guidance ligand 2)
- RHOA (ras homolog family member A)
- NTN1 (netrin 1)
- SLIT1 (slit guidance ligand 1)
- PTPRO (protein tyrosine phosphatase receptor type O)
- LINGO1 (leucine rich repeat and Ig domain containing 1)
- LMTK1 (lemur tail kinase 1)
- SYNGAP1 (synaptic Ras GTPase activating protein 1)
- PSEN1 (presenilin 1)
- SEMA3A (semaphorin 3A)
- SPART (spartin)
- WNT5A (Wnt family member 5A)
- ARHGEF1 (Rho guanine nucleotide exchange factor 1)
- RNF6 (ring finger protein 6)
- SEMA3F (semaphorin 3F)
- CDKL3 (cyclin dependent kinase like 3)
- CDK5R1 (cyclin dependent kinase 5 regulatory subunit 1)
- NRP1 (neuropilin 1)
- EPHB2 (EPH receptor B2)
- MAG (myelin associated glycoprotein)
- ARHGDIA (Rho GDP dissociation inhibitor alpha)
- ULK1 (unc-51 like autophagy activating kinase 1)
- DAB1 (DAB adaptor protein 1)
- DRAXIN (dorsal inhibitory axon guidance protein)
- FGF13 (fibroblast growth factor 13)
- CDK5 (cyclin dependent kinase 5)
- RTN4R (reticulon 4 receptor)
- PTK2 (protein tyrosine kinase 2)
- THY1 (Thy-1 cell surface antigen)
- MBP (myelin basic protein)
- ULK2 (unc-51 like autophagy activating kinase 2)
- GDI1 (GDP dissociation inhibitor 1)
- LRP4 (LDL receptor related protein 4)
- NGFR (nerve growth factor receptor)
- RUFY3 (RUN and FYVE domain containing 3)
- WNT3 (Wnt family member 3)
- RTN4 (reticulon 4)
- DCC (DCC netrin 1 receptor)
- SPP1 (secreted phosphoprotein 1)

Gene list: negative regulation of axonogenesis
Any process that stops, prevents, or reduces the frequency, rate or extent of axonogenesis. (Gene Ontology, GO_0050771)
Link: http://amigo.geneontology.org/amigo/term/GO:0050771
